# AP-3 adaptor complex

Organism: Caenorhabditis elegans
Source: Gene Ontology annotations
Aspect: cellular component
Evidence codes: IBA biological aspect of ancestor; IEA electronic annotation

A heterotetrameric AP-type membrane coat adaptor complex that consists of beta3, delta, mu3 and sigma3 subunits and is found associated with endosomal membranes. AP-3 does not appear to associate with clathrin in all organisms. In at least humans, the AP-3 complex can be heterogeneric due to the existence of multiple subunit isoforms encoded by different genes (beta3A and beta3B, mu3A and mu3B, and sigma3A and sigma3B).

Genes annotated directly (4):
- apb-3 (AP-3 complex subunit beta): part of, IEA
- apd-3 (AP-3 complex subunit delta;AP-3 complex subunit delta domain-containing protein): part of, IEA; IBA
- apm-3 (MHD domain-containing protein): part of, IBA
- aps-3 (AP complex mu/sigma subunit domain-containing protein): part of, IEA

Identifier: GO:0030123
Parent terms: is a AP-type membrane coat adaptor complex
